# non-syndromic X-linked intellectual disability ARX-related

Organism: Drosophila melanogaster
Source: Alliance of Genome Resources disease annotations
Evidence codes: IEA electronic annotation

A non-syndromic X-linked intellectual disability characterized by moderate to profound intellectual disability with variable additional features that has material basis in hemizygous mutation in ARX on chromosome Xp21.3.

Associated genes (2):
- hbn (homeobrain): implicated via orthology, IEA based on ARX (Hsa)
- al (aristaless): implicated via orthology, IEA based on ARX (Hsa)

Identifier: DOID:0112021
Synonyms: ARX-related intellectual disability; INTELLECTUAL DISABILITY, X-LINKED, WITH OR WITHOUT SEIZURES, ARX-RELATED; MRX29; MRX32; MRX33; MRX38
Parent terms: is a non-syndromic X-linked intellectual disability; is a X-linked recessive disease
